Relations of Homo sapiens CEP120 in MSigDB transcription factor motif sets, through Pathway Commons

CEP120 has its expression controlled by CEBPA; CEBPB; FOXM1; FOXO4; IRF1; NKX2-1; NR3C1; PDX1; POU1F1; POU2F1; PRRX2; VSX1; ZEB1.